Organism: Mus musculus
Source: Mouse Genome Informatics, Mammalian Phenotype annotations of single-gene genotypes

Genes whose perturbation gives this phenotype (13):
- Eloa (elongin A): Eloa<tm1Aso>/Eloa<tm1Aso> PMID:17170753
- Men1 (multiple endocrine neoplasia 1): Men1<tm1Zqw>/Men1<tm1Zqw> PMID:12782272
- Slc7a7 (solute carrier family 7 (cationic amino acid transporter, y+ system), member 7): Slc7a7<em1Lbu>/Slc7a7<em1Lbu> PMID:32504080
- Pex11b (peroxisomal biogenesis factor 11 beta): Pex11b<tm1Sjg>/Pex11b<tm1Sjg> PMID:12024045
- Nf1 (neurofibromin 1): Nf1<tm1Fcr>/Nf1<tm1Fcr> PMID:7926784
- Tgfb1 (transforming growth factor, beta 1): Tgfb1<tm1N>/Tgfb1<tm1N> PMID:7600998
- Ola1 (Obg-like ATPase 1): Ola1<Gt(OST312288)Lex>/Ola1<Gt(OST312288)Lex> PMID:27481995
- Icmt (isoprenylcysteine carboxyl methyltransferase): Icmt<tm1Hzo>/Icmt<tm1Hzo> PMID:12105862
- Bmp4 (bone morphogenetic protein 4): Bmp4<tm2Blh>/Bmp4<tm2Blh> PMID:11485993
- Ptk2 (PTK2 protein tyrosine kinase 2): Ptk2<tm1Heen>/Ptk2<tm1Heen> PMID:19776009
- Dnm1l (dynamin 1-like): Dnm1l<tm1.2Miha>/Dnm1l<tm1.2Miha> PMID:19578372
- Rxra (retinoid X receptor alpha): Rxra<tm1Rev>/Rxra<tm1Rev> PMID:7926783
- Fam20b (FAM20B, glycosaminoglycan xylosylkinase): Fam20b<Gt(GST_4283_D8)Lex>/Fam20b<Gt(GST_4283_D8)Lex> PMID:22732358

Phenotype: delayed hepatic development
late onset of the induction and/or differentiation of the liver
Identifier: MP:0000597
Parent terms: is a abnormal liver development
